# PMC5543131 F5

Organism: Homo sapiens
Source: Enrichr library PFOCR Pathways 2023
Set type: genes read from a pathway figure of a published paper
Resource: https://pfocr.wikipathways.org/

Genes (82):
G6PD, RPIA, RPE, LDHA, G6PDX, HK3, C7, PDHA1, MDH2, PDP2, CUL3, CCND1, ACO2, PSAT1, PDHB, PFKM, SHMT2, C2, ALDOA, PDP1, SLC25A1, TKT, SDHD, TCN1, SDS,
NFE2L2, ENO1B, GAPDH, YAP1, WWC1, TALDO1, PHGDH, ME1, PGK2, FLNB, PGM2, KEAP1, TPI1, HIF1A, LDHD, SDHB, MDH1, GAPDH-PS15, IDH2, PGD, C5, PDK4, HK1, FH, SHMT1,
C9, NF2, PDK1, PFKL, TAFAZZIN, PDK2, PDC, PGK1, ENO2, DLD, LDHC, PGM1, FASN, PGLS, SDSL, OGDH, C6, ENO1, PDK3, LDHB, GPI, C3, PIGQ, SAV1, ENO3,
SDHC, PSPH, DLAT, HK2, LATS1, LATS2, PFKP

Study: PMC5543131
